# meiotic DNA recombinase assembly

Organism: Saccharomyces cerevisiae S288C
Source: Gene Ontology annotations
Aspect: biological process
Evidence codes: IBA biological aspect of ancestor; IMP mutant phenotype; NAS non-traceable author statement

During meiosis, the aggregation, arrangement and bonding together of strand exchange proteins (recombinases) to form higher order oligomers on single-stranded DNA.

Genes annotated directly (4):
- MEI5 (Mei5p): involved in, IMP PMID:15579681; IMP PMID:15620352; NAS PMID:15620352
- RAD55 (putative DNA-dependent ATPase RAD55): involved in, IMP PMID:9679065; IBA
- RAD57 (putative DNA-dependent ATPase RAD57): involved in, IMP PMID:9679065
- SAE3 (Sae3p): involved in, IMP PMID:15579681; IMP PMID:15620352; NAS PMID:15620352

Complexes and other annotated entities (1):
- MEI5-SAE3 recombination assembly factor complex: involved in, NAS PMID:15620352

Further genes annotated to more specific terms (1):
- RFA1 (replication factor A subunit protein RFA1)

Identifier: GO:0000707
Parent terms: is a DNA recombinase assembly; is a meiosis I cell cycle process
Child terms with annotated genes: meiotic DNA recombinase assembly involved in reciprocal meiotic recombination (1)
